microRNA set: OPTN
Species: Homo sapiens
Database: miEAA, NPInter mature

microRNAs (3):
hsa-miR-1976, hsa-miR-4284, hsa-miR-498-5p
